abnormal pyloric gastric gland morphology
Mus musculus, Mouse Genome Informatics, Mammalian Phenotype annotations of single-gene genotypes

any structural anomaly of the gastric glands in the pyloric region of the stomach; the pyloric glands secrete mucin, which coats the stomach and protects it, and hormones such as gastrin and enkephalin

Identifier: MP:0010797
Parent terms: is a abnormal gastric gland morphology; is a abnormal stomach pyloric region morphology; is a abnormal mucous gland morphology

Genes whose perturbation gives this phenotype (2):
- Foxl1 (forkhead box L1): Foxl1<tm1Hfk>/Foxl1<tm1Hfk> PMID:11162636
- Ppt2 (palmitoyl-protein thioesterase 2): Ppt2<tm1Hof>/Ppt2<tm1Hof> PMID:14528005
